# Pm20d2

Organism: Mus musculus
Source: miEAA, miRTarBase mature

microRNAs (12):
- mmu-miR-1892
- mmu-miR-410-3p
- mmu-miR-743a-3p
- mmu-miR-5120
- mmu-miR-3103-3p
- mmu-miR-3473c
- mmu-miR-344e-3p
- mmu-miR-343
- mmu-miR-142a-5p
- mmu-miR-344d-3p
- mmu-miR-340-5p
- mmu-miR-743b-3p
